Organism: Homo sapiens
Source: GTRD 20.06 (part 5 of 5)
Method: at least one ChIP-seq meta-cluster of the factor in the promoter, -1000 to +100 bp from the transcription start site

Bound genes, continued:
SEC31A, SEC31B, SEC61A1, SEC61A2, SEC61B, SEC61G, SEC61G-DT, SEC62, SEC63, SECISBP2, SECISBP2L, SEH1L, SEL1L, SEL1L2, SELENOF, SELENOH, SELENOI, SELENOM, SELENON, SELENOOLP, SELENOP, SELENOS, SELENOV, SELENOW, SEMA3B,
SEMA3C, SEMA3D, SEMA3F, SEMA3G, SEMA4A, SEMA4B, SEMA4C, SEMA4D, SEMA4G, SEMA5B, SEMA6A, SEMA6A-AS2, SEMA6B, SEMA6C, SEMA6D, SENP1, SENP2, SENP3, SENP5, SENP6, SENP8, SEPHS1, SEPHS1P6, SEPSECS, SEPTIN1,
SEPTIN10, SEPTIN11, SEPTIN2, SEPTIN3, SEPTIN4, SEPTIN5, SEPTIN6, SEPTIN7-DT, SEPTIN7P13, SEPTIN7P2, SEPTIN7P6, SEPTIN7P9, SEPTIN8, SEPTIN9, SERAC1, SERBP1, SERF2, SERGEF, SERHL, SERHL2, SERINC3, SERINC5, SERP1, SERP2, SERPINB1,
SERPINB6, SERPINB8, SERPINB9, SERPINE2, SERPING1, SERPINH1, SERTAD2, SERTAD3, SERTAD3-AS1, SERTM1, SESN1, SESN3, SET, SETBP1, SETBP1-DT, SETD1A, SETD1B, SETD2, SETD3, SETD4, SETD5, SETD6, SETD9, SETDB2, SETMAR,
SETX, SEZ6L, SEZ6L2, SF1, SF3A1, SF3A2, SF3B2, SF3B4, SF3B6, SFI1, SFMBT1, SFPQ, SFR1, SFSWAP, SFT2D1, SFT2D3, SFTA2, SFTPC, SFXN2, SFXN3, SFXN4, SFXN5, SGCB, SGCE, SGIP1,
SGK1, SGK3, SGMS1, SGMS2, SGO1, SGO2, SGPL1, SGPP1, SGPP2, SGSH, SGSM1, SGSM2, SGSM3, SH2B1, SH2B2, SH2B3, SH2D2A, SH2D3A, SH2D3C, SH2D5, SH2D6, SH2D7, SH3BGR, SH3BGRL3, SH3BP1,
SH3BP2, SH3BP4, SH3BP5, SH3BP5L, SH3GL1, SH3GLB1, SH3GLB2, SH3KBP1, SH3PXD2A, SH3PXD2B, SH3RF1, SH3RF2, SH3RF3, SHANK1, SHANK2, SHARPIN, SHB, SHC1, SHC2, SHC4, SHCBP1, SHCBP1L, SHD, SHE, SHF,
SHFL, SHH, SHISA2, SHISA4, SHISA5, SHISA7, SHISA8, SHISAL2B, SHKBP1, SHLD2, SHMT1, SHOC2, SHOX2, SHPK, SHPRH, SHQ1, SHROOM2, SHROOM3, SHTN1, SIAH1, SIAH2, SIDT1, SIDT2, SIGIRR, SIGMAR1,
SIK3, SIKE1, SIL1, SIM1, SIM2, SIMC1, SIN3A, SIN3B, SINHCAF, SIPA1, SIPA1L1, SIPA1L3, SIRAL1, SIRAL2, SIRPA, SIRT1, SIRT2, SIRT3, SIRT5, SIRT6, SIRT7, SIVA1, SIX1, SIX2, SIX4,
SIX5, SKA1, SKA3, SKAP2, SKI, SKIC2, SKIC3, SKIC8, SKIDA1, SKIL, SKOR1, SKOR1-AS1, SKP1, SKP2, SLAIN1, SLBP, SLC10A3, SLC10A7, SLC11A2, SLC12A2, SLC12A2-DT, SLC12A4, SLC12A5, SLC12A5-AS1, SLC12A6,
SLC12A7, SLC12A9, SLC12A9-AS1, SLC13A3, SLC13A5, SLC15A1, SLC15A4, SLC16A1, SLC16A10, SLC16A11, SLC16A12, SLC16A13, SLC16A14, SLC16A2, SLC16A3, SLC16A5, SLC16A6, SLC16A7, SLC16A9, SLC17A7, SLC17A9, SLC18A3, SLC18B1, SLC19A1, SLC1A1,
SLC1A2, SLC1A2-AS2, SLC1A4, SLC1A5, SLC1A6, SLC20A1, SLC20A2, SLC22A16, SLC22A23, SLC22A4, SLC22A5, SLC23A2, SLC24A1, SLC24A4, SLC25A1, SLC25A10, SLC25A11, SLC25A12, SLC25A13, SLC25A14, SLC25A15, SLC25A16, SLC25A17, SLC25A19, SLC25A20,
SLC25A21, SLC25A22, SLC25A23, SLC25A25, SLC25A26, SLC25A28, SLC25A29, SLC25A3, SLC25A30, SLC25A32, SLC25A35, SLC25A36, SLC25A37, SLC25A39, SLC25A4, SLC25A40, SLC25A42, SLC25A43, SLC25A45, SLC25A48, SLC25A5, SLC25A5-AS1, SLC25A51, SLC25A52, SLC25A6,
SLC26A10P, SLC26A11, SLC26A5, SLC26A6, SLC26A8, SLC27A1, SLC27A3, SLC27A4, SLC27A5, SLC27A6, SLC29A1, SLC29A2, SLC29A3, SLC29A4, SLC2A1, SLC2A1-DT, SLC2A10, SLC2A13, SLC2A14, SLC2A4, SLC2A4RG, SLC2A6, SLC2A8, SLC2A9, SLC30A1,
SLC30A2, SLC30A3, SLC30A4, SLC30A5, SLC30A7, SLC31A1, SLC31A2, SLC32A1, SLC33A1, SLC33A2, SLC34A2, SLC35A1, SLC35A2, SLC35A3, SLC35A4, SLC35A5, SLC35B1, SLC35B2, SLC35B3, SLC35C1, SLC35D1, SLC35D3, SLC35D4, SLC35E1, SLC35E2B,
SLC35E4, SLC35F1, SLC35F2, SLC35F3, SLC35F5, SLC35F6, SLC35G1, SLC35G2, SLC35H1, SLC36A1, SLC36A4, SLC37A1, SLC37A2, SLC37A3, SLC37A4, SLC38A1, SLC38A10, SLC38A12, SLC38A2, SLC38A2-AS1, SLC38A3, SLC38A4, SLC38A4-AS1, SLC38A9, SLC39A1,
SLC39A10, SLC39A13, SLC39A14, SLC39A3, SLC39A6, SLC39A7, SLC39A8, SLC39A9, SLC3A2, SLC40A1, SLC41A1, SLC43A1, SLC43A2, SLC44A1, SLC44A2, SLC44A3, SLC44A3-AS1, SLC45A1, SLC45A4, SLC46A1, SLC46A3, SLC47A1, SLC47A2, SLC48A1, SLC49A4,
SLC4A2, SLC4A3, SLC4A4, SLC4A7, SLC4A8, SLC4A8-AS1, SLC50A1, SLC52A1, SLC5A2, SLC5A3, SLC5A4-AS1, SLC5A6, SLC60A2-DT, SLC61A1, SLC66A1, SLC66A1LP, SLC66A2, SLC66A3, SLC67A1, SLC67A2, SLC68A1, SLC6A1, SLC6A11, SLC6A12, SLC6A12-AS1,
SLC6A15, SLC6A2, SLC6A4, SLC6A6, SLC6A7, SLC6A8, SLC6A9, SLC71A1, SLC71A3P, SLC75A1, SLC7A1, SLC7A10, SLC7A11-AS1, SLC7A2, SLC7A4, SLC7A5, SLC7A5-AS1, SLC7A5P1, SLC7A6, SLC8A1, SLC8A2, SLC8B1, SLC9A1, SLC9A2, SLC9A3,
SLC9A3-OT1, SLC9A5, SLC9A6, SLC9A7, SLC9A7P1, SLC9A8, SLC9B1, SLC9B2, SLC9D1, SLCO2A1, SLCO3A1, SLCO4A1, SLCO4C1, SLCO5A1, SLCO5A1-AS1, SLF2, SLFN5, SLIRP-OT1, SLIT1, SLIT2, SLIT3, SLITRK3, SLITRK5, SLK, SLMAP,
SLTM, SLU7, SLX4, SLX9, SMAD1, SMAD2, SMAD3, SMAD4, SMAD5, SMAD6, SMAD7, SMAD9, SMAGP, SMAP1, SMAP2, SMARCA2, SMARCA4, SMARCAD1, SMARCAD1-DT, SMARCC2, SMARCD1, SMARCD2, SMARCD3, SMARCE1, SMC1A,
SMC1B, SMC2, SMC3, SMC4, SMC5, SMC6, SMCHD1, SMCO4, SMCR8, SMDT1, SMG1, SMG1P1, SMG1P3, SMG1P5, SMG5, SMG6, SMG7, SMG7-AS1, SMG9, SMIM1, SMIM10, SMIM10L1, SMIM10L2A, SMIM10L2B, SMIM12,
SMIM13, SMIM14, SMIM14-DT, SMIM15, SMIM19, SMIM2-AS1, SMIM20, SMIM24, SMIM26, SMIM29, SMIM43, SMIM7, SMKR1, SMNDC1, SMO, SMOC1, SMOX, SMPD1, SMPD2, SMPD3, SMPD4, SMTN, SMTNL2, SMU1, SMUG1,
SMURF1, SMURF2, SMYD2, SMYD3, SMYD4, SMYD5, SNAI1, SNAI2, SNAI3, SNAP23, SNAP25, SNAP25-AS1, SNAP29, SNAP47, SNAP91, SNAPC1, SNAPC2, SNAPC3, SNAPC4, SNAPC5, SNAPIN, SNCA, SNCA-AS1, SNCAIP, SND1,
SNED1, SNF8, SNHG1, SNHG10, SNHG11, SNHG12, SNHG15, SNHG16, SNHG17, SNHG19, SNHG20, SNHG25, SNHG26, SNHG28, SNHG29, SNHG3, SNHG31, SNHG32, SNHG33, SNHG4, SNHG5, SNHG7, SNN, SNORA10, SNORA13,
SNORA14B, SNORA16A, SNORA21, SNORA26, SNORA4, SNORA48, SNORA50C, SNORA57, SNORA63, SNORA73A, SNORA73B, SNORA78, SNORD10, SNORD104, SNORD12C, SNORD13, SNORD15A, SNORD1C, SNORD2, SNORD24, SNORD25, SNORD26, SNORD27, SNORD28, SNORD32A,
SNORD33, SNORD34, SNORD35A, SNORD37, SNORD42B, SNORD43, SNORD45C, SNORD46, SNORD48, SNORD49A, SNORD50B, SNORD54, SNORD55, SNORD58A, SNORD58B, SNORD59A, SNORD60, SNORD93, SNORD95, SNPH, SNRK, SNRNP200, SNRNP25, SNRNP40, SNRNP48,
SNRNP70, SNRPA, SNRPA1, SNRPA1-DT, SNRPC, SNRPD1, SNRPD2, SNRPD3, SNRPG, SNTA1, SNTB1, SNTB2, SNU13, SNUPN, SNX1, SNX10, SNX10-AS1, SNX11, SNX12, SNX14, SNX15, SNX16, SNX17, SNX18, SNX19,
SNX2, SNX21, SNX22, SNX24, SNX25, SNX25P1, SNX27, SNX29, SNX3, SNX30, SNX30-DT, SNX31, SNX32, SNX33, SNX5, SNX6, SNX7, SNX8, SNX9, SOAT1, SOBP, SOCS1, SOCS2, SOCS2-AS1, SOCS3,
SOCS3-DT, SOCS4, SOCS5, SOCS6, SOCS7, SOD1, SOD2, SOHLH1, SOHLH2, SON, SORBS1, SORBS3, SORCS1, SORCS3, SORD, SORL1, SOS1, SOS2, SOWAHC, SOX1, SOX10, SOX12, SOX13, SOX18, SOX2,
SOX21, SOX30, SOX7, SOX9, SOX9-AS1, SP1, SP2, SP3, SP4, SP5, SP6, SP8, SP9, SPA17, SPACA1, SPACA6, SPACA9, SPAG1, SPAG16, SPAG4, SPAG5, SPAG6, SPAG7, SPAG9, SPARC,
SPAST, SPATA1, SPATA13, SPATA18, SPATA2, SPATA20, SPATA22, SPATA2L, SPATA32, SPATA33, SPATA4, SPATA6, SPATA7, SPATC1L, SPATS2, SPATS2L, SPC24, SPCS2, SPCS3, SPECC1, SPECC1-DT, SPECC1L, SPECC1L-ADORA2A, SPEG, SPESP1,
SPG21, SPHK1, SPHK2, SPICE1, SPIDR, SPIN1, SPIN2B, SPIN3, SPIN4, SPINK2, SPINT2, SPIRE1, SPIRE2, SPMAP2L, SPMIP4, SPMIP5, SPMIP8, SPNS1, SPNS2, SPO11, SPOCK1, SPOCK3, SPON2, SPOP, SPOPL,
SPPL2A, SPPL2B, SPPL3, SPR, SPRED1, SPRED2, SPRED3, SPRING1, SPRTN, SPRY1, SPRY2, SPRY4, SPRYD3, SPRYD4, SPRYD7, SPSB1, SPSB3, SPSB4, SPTAN1, SPTB, SPTBN1, SPTBN4, SPTLC1, SPTSSA, SPTY2D1,
SPX, SQLE, SQLE-DT, SQSTM1, SRA1, SRBD1, SRC, SRCAP, SRCAP-AS1, SRCIN1, SRD5A1, SRD5A3, SRD5A3-AS1, SREBF1, SREBF2, SREK1, SREK1IP1, SRGAP1, SRGAP2, SRGAP3, SRI, SRM, SRMS, SRP14, SRP14-DT,
SRP68, SRP72, SRP9, SRPK1, SRPK3, SRPRA, SRPRB, SRR, SRRD, SRRM1, SRRM2, SRRM2-AS1, SRRM3, SRRT, SRSF1, SRSF10, SRSF11, SRSF12, SRSF2, SRSF3, SRSF4, SRSF5, SRSF6, SRSF7, SRSF9,
SRXN1, SS18, SS18L1, SS18L2, SSB, SSBP2, SSBP3, SSBP4, SSC4D, SSC5D, SSH1, SSH2, SSH3, SSNA1, SSPN, SSPOP, SSR1, SSR2, SSR3, SSR4, SSR4P1, SSRP1, SSTR2, SSTR5-AS1, SSU72,
SSU72-AS1, SSX2IP, ST13, ST13P17, ST13P4, ST14, ST20, ST20-MTHFS, ST3GAL1, ST3GAL2, ST3GAL3, ST3GAL4, ST3GAL5, ST3GAL6, ST6GAL1, ST6GALNAC2, ST6GALNAC3, ST6GALNAC4, ST6GALNAC6, ST7-OT4, ST7L, ST8SIA1, ST8SIA2, ST8SIA6, STAB1,
STAC, STAC2, STAG1, STAG1-DT, STAG2, STAG3, STAG3L3, STAG3L4, STAG3L5P, STAM, STAM-DT, STAM2, STAMBP, STAMBPL1, STAP2, STARD10, STARD13, STARD3, STARD3NL, STARD4, STARD5, STARD6, STARD7, STARD8, STARD9,
STAT1, STAT2, STAT3, STAT5A, STAT5B, STAU2, STC1, STC2, STEAP1, STEAP2, STEAP2-AS1, STEAP3, STIL, STIM1, STIM1-AS1, STIM2, STIM2-AS1, STIMATE, STIMATE-MUSTN1, STIP1, STK10, STK11, STK16, STK17A, STK17B,
STK24, STK25, STK26, STK3, STK31, STK32A, STK32B, STK32C, STK35, STK38, STK38L, STK4, STK4-DT, STK40, STKLD1, STMN1, STMN3, STMND1, STMP1, STN1, STOM, STOML1, STOML2, STON1, STON2,
STOX1, STOX2, STPG4, STRADA, STRADB, STRBP, STRIP2, STRN, STRN3, STRN4, STT3B, STUB1, STUB1-DT, STUM, STX10, STX11, STX12, STX16, STX16-NPEPL1, STX17, STX18, STX18-AS1, STX1A, STX1B, STX2,
STX3, STX4, STX5, STX5-DT, STX6, STX8, STXBP1, STXBP2, STXBP3, STXBP4, STXBP5, STXBP5-AS1, STXBP5L, STXBP6, STYX, STYXL1, SUB1, SUCLA2, SUCLA2-AS1, SUCLG1, SUCLG2-DT, SUCO, SUDS3, SUFU, SUGCT,
SUGP1, SUGP2, SUGT1, SUGT1-DT, SUGT1P1, SUGT1P3, SUGT1P4-STRA6LP, SUGT1P4-STRA6LP-CCDC180, SULF2, SULT2B1, SULT4A1, SULT6B1, SUMF2, SUMO2, SUMO3, SUN1, SUN2, SUOX, SUPT16H, SUPT20H, SUPT3H, SUPT4H1, SUPT5H, SUPV3L1, SURF1,
SURF2, SURF4, SUSD1, SUSD2, SUSD4, SUSD5, SUSD6, SUV39H2, SUZ12, SV2A, SV2B, SV2C, SVBP, SVIL, SVIP, SVOP, SVOPL, SWAP70, SWI5, SWSAP1, SWT1, SYAP1, SYBU, SYCE1L, SYCE2,
SYCE3, SYCP2, SYDE1, SYDE2, SYK, SYMPK, SYN2, SYN3, SYNC, SYNCRIP, SYNDIG1L, SYNE1, SYNGAP1, SYNGR1, SYNGR2, SYNGR3, SYNGR4, SYNJ1, SYNJ2, SYNM, SYNPO, SYNPO2, SYNRG, SYP, SYPL1,
SYS1, SYS1-DBNDD2, SYT12, SYT16, SYT17, SYT2, SYT3, SYT5, SYT6, SYT7, SYT8, SYT9, SYTL1, SYTL2, SYTL3, SYTL4, SYVN1, SZRD1, SZT2, TAB1, TAB2, TAC1, TACC1, TACC2, TACC3,
TACO1, TACR2, TACSTD2, TADA2A, TADA2B, TADA3, TAF10, TAF12, TAF13, TAF15, TAF1B, TAF1C, TAF1D, TAF3, TAF4, TAF5L, TAF5LP1, TAF6, TAF6L, TAF7, TAF7L, TAF8, TAF9, TAFA2, TAFA4,
TAFAZZIN, TAGAP-AS1, TAGLN, TAGLN2, TAL1, TAMM41, TANC1, TANGO2, TANGO6, TANK, TAOK1, TAOK2, TAOK3, TAP1, TAP2, TAPT1, TAPT1-AS1, TARBP2, TARDBP, TARID, TARS3, TAS1R1, TASOR, TASOR2, TASP1,
TATDN1, TATDN2, TATDN3, TAX1BP3, TBC1D10A, TBC1D10B, TBC1D13, TBC1D14, TBC1D15, TBC1D16, TBC1D17, TBC1D2, TBC1D22A, TBC1D22B, TBC1D24, TBC1D25, TBC1D2B, TBC1D30, TBC1D31, TBC1D32, TBC1D4, TBC1D5, TBC1D8, TBC1D8-AS1, TBC1D9,
TBC1D9B, TBCB, TBCC, TBCCD1, TBCD, TBCEL, TBCK, TBK1, TBKBP1, TBL1X, TBL1XR1, TBL2, TBL3, TBPL1, TBX1, TBX2, TBX20, TBX21, TBX3, TBX4, TBX5, TBX5-AS1, TBX6, TBXA2R, TBXAS1,
TBXT, TC2N, TCAIM, TCAM1P, TCEA1, TCEA2, TCEA3, TCEAL3, TCEAL4, TCEANC, TCF12, TCF19, TCF20, TCF24, TCF25, TCF3, TCF4, TCF7, TCF7L1, TCF7L2, TCFL5, TCHP, TCIRG1, TCL1B, TCOF1,
TCP1, TCP11, TCP11L1, TCP11L2, TCTA, TCTN1, TCTN2, TDH, TDH-AS1, TDP1, TDP2, TDRD10, TDRD12, TDRD3, TDRD5, TDRD6, TDRD6-AS1, TDRD7, TDRKH, TDRKH-AS1, TDRP, TEAD1, TEAD2, TEAD3, TEAD4,
TECPR1, TECPR2, TECR, TEDC1, TEDC2, TEDC2-AS1, TEF, TEFM, TEKT2, TEKT3, TELO2, TEN1, TEN1-CDK3, TENM3, TENT4A, TENT4B, TENT5A, TENT5B, TENT5C, TENT5C-DT, TEP1, TEPSIN, TERB1, TERF2, TERLR1,
TERT, TES, TESC, TESMIN, TET1, TET2, TET3, TEX10, TEX14, TEX2, TEX22, TEX261, TEX264, TEX30, TEX38, TEX56P, TEX9, TF, TFAM, TFAP2A, TFAP2C, TFAP2E-AS1, TFAP4, TFB1M, TFB2M,
TFCP2L1, TFDP1, TFDP2, TFE3, TFEB, TFG, TFPI2, TFR2, TGDS, TGFA, TGFB1, TGFB1I1, TGFB2, TGFB3, TGFBI, TGFBR1, TGFBR3, TGFBR3L, TGFBRAP1, TGIF1, TGIF2, TGIF2-RAB5IF, TGM2, TGOLN2, TGS1,
TH, TH2LCRR, THAP1, THAP12, THAP12P3, THAP3, THAP4, THAP5, THAP7, THAP7-AS1, THAP8, THAP9-AS1, THBD, THBS1, THBS3, THBS3-AS1, THBS4, THBS4-AS1, THEM4, THEMIS2, THNSL1, THOC1, THOC2, THOC3, THOC5,
THOC6, THOC7, THOP1, THRA, THRAP3, THRB, THSD1, THSD4, THTPA, THUMPD2, THUMPD3, THUMPD3-AS1, THYN1, TIA1, TIAL1, TIAM1, TIAM1-AS1, TIAM2, TICAM1, TICAM2, TICRR, TIFA, TIGAR, TIGD1, TIGD2,
TIGD3, TIGD4, TIGD5, TIGD7, TIMCC, TIMELESS, TIMM10B, TIMM13, TIMM17A, TIMM17B, TIMM21, TIMM22, TIMM23, TIMM23B, TIMM29, TIMM44, TIMM50, TIMM8A, TIMM8B, TIMM9, TIMP1, TIMP2, TIMP3, TINAGL1, TINCR,
TINF2, TIPARP, TIPE1, TIPE3, TIPIN, TIPRL, TIRAP, TJAP1, TJP1, TJP2, TJP3, TK1, TK2, TKFC, TKT, TLCD1, TLCD2, TLCD3A, TLCD3B, TLCD4, TLCD4-RWDD3, TLCD5, TLE1, TLE1-DT, TLE2,
TLE3, TLE4, TLE5, TLE6, TLK1, TLK2, TLL1, TLL2, TLN1, TLN2, TLNRD1, TLR5, TLX1, TLX3, TM2D1, TM2D2, TM2D3, TM4SF1, TM4SF1-AS1, TM4SF18-AS1, TM4SF19-AS1, TM4SF4, TM6SF1, TM6SF2, TM7SF2,
TM7SF3, TM9SF1, TM9SF3, TM9SF4, TMA16, TMA7, TMBIM1, TMBIM4, TMBIM6, TMC5, TMC7, TMCC1, TMCC1-DT, TMCC2, TMCC3, TMCO1, TMCO4, TMCO6, TMED1, TMED10, TMED2, TMED3, TMED5, TMED7, TMED7-TICAM2,
TMED9, TMEFF1, TMEM101, TMEM105, TMEM106C, TMEM107, TMEM108, TMEM109-DT, TMEM11, TMEM11-DT, TMEM116, TMEM117, TMEM120A, TMEM120B, TMEM121, TMEM123, TMEM123-DT, TMEM126A, TMEM127, TMEM128, TMEM129, TMEM130, TMEM131, TMEM132A, TMEM132B,
TMEM134, TMEM135, TMEM138, TMEM141, TMEM143, TMEM145, TMEM147, TMEM147-AS1, TMEM14A, TMEM14B, TMEM14B-DT, TMEM14C, TMEM150A, TMEM150C, TMEM151B, TMEM158, TMEM161A, TMEM163, TMEM164, TMEM165, TMEM167B, TMEM167B-DT, TMEM168, TMEM169, TMEM170A,
TMEM170B, TMEM171, TMEM175, TMEM176A, TMEM176B, TMEM177, TMEM178B, TMEM179, TMEM179B, TMEM18, TMEM18-DT, TMEM182, TMEM183A, TMEM184A, TMEM184B, TMEM185A, TMEM185B, TMEM186, TMEM187, TMEM191A, TMEM191B, TMEM192, TMEM198, TMEM198B, TMEM200A,
TMEM200B, TMEM201, TMEM203, TMEM208, TMEM214, TMEM216, TMEM217, TMEM219, TMEM220, TMEM220-AS1, TMEM221, TMEM222, TMEM223, TMEM225B, TMEM229B, TMEM230, TMEM231, TMEM232, TMEM234, TMEM237, TMEM240, TMEM242, TMEM243, TMEM248, TMEM25,
TMEM250, TMEM253, TMEM254, TMEM255B, TMEM256, TMEM258, TMEM259, TMEM260, TMEM263, TMEM263-DT, TMEM266, TMEM268, TMEM30A-DT, TMEM33, TMEM35B, TMEM37, TMEM38A, TMEM39A, TMEM39B, TMEM41A, TMEM41B, TMEM42, TMEM44, TMEM45A, TMEM47,
TMEM50A, TMEM50B, TMEM51, TMEM51-AS1, TMEM52, TMEM53, TMEM54, TMEM59L, TMEM60, TMEM61, TMEM62, TMEM63A, TMEM63B, TMEM63C, TMEM64, TMEM65, TMEM68, TMEM69, TMEM70, TMEM72-AS1, TMEM74, TMEM74B, TMEM79, TMEM80, TMEM86A,
TMEM86B, TMEM87A, TMEM87B, TMEM88, TMEM89, TMEM8B, TMEM9, TMEM91, TMEM97, TMEM98, TMEM9B, TMIE, TMLHE, TMOD2, TMPO, TMPO-AS1, TMPOP2, TMPPE, TMPRSS9, TMSB10, TMSB15B, TMSB4X, TMTC1, TMTC2, TMTC4,
TMUB1, TMUB2, TMX1, TMX2, TMX2-CTNND1, TMX3, TNFAIP1, TNFAIP2, TNFAIP3, TNFAIP8, TNFRSF10B-AS1, TNFRSF11A, TNFRSF11B, TNFRSF12A, TNFRSF14, TNFRSF18, TNFRSF19, TNFRSF1A, TNFRSF1B, TNFRSF4, TNFRSF6B, TNFSF12, TNFSF12-TNFSF13, TNIK, TNIP1,
TNIP2, TNK1, TNK2, TNKS, TNKS2-DT, TNNC2, TNNI2, TNNI3, TNNT1, TNPO1, TNPO2, TNRC18, TNRC6B, TNRC6C, TNRC6C-AS1, TNS1-AS1, TNS2, TNS2-AS1, TNS3, TOB1, TOB1-AS1, TOB2, TOE1, TOGARAM2, TOLLIP,
TOLLIP-DT, TOM1, TOM1L1, TOMM20, TOMM22, TOMM34, TONSL, TOP1, TOP1MT, TOP2A, TOP2B, TOP3A, TOP3B, TOPAZ1, TOPBP1, TOR1A, TOR1AIP1, TOR1B, TOR2A, TOX, TOX-DT, TOX2, TOX3, TOX4, TP53,
TP53BP1, TP53BP2, TP53I11, TP53I13, TP53I3, TP53INP1, TP53INP2, TP53RK, TP53TG1, TP53TG5, TPBG, TPBGL, TPCN1, TPD52, TPD52L1, TPD52L2, TPGS1, TPGS2, TPI1, TPK1, TPM1, TPM2, TPM3, TPM3P9, TPM4,
TPMT, TPP2, TPPP, TPPP3, TPR, TPRA1, TPRN, TPSG1, TPST2, TPT1, TPTE2P7, TRA2A, TRA2B, TRABD, TRABD-AS1, TRABD2B, TRADD, TRAF1, TRAF2, TRAF3, TRAF3IP2-AS1, TRAF4, TRAF6, TRAF7, TRAK1,
TRAK2, TRAM1, TRAM1L1, TRAM2, TRAM2-AS1, TRAPPC1, TRAPPC10, TRAPPC11, TRAPPC12, TRAPPC14, TRAPPC2, TRAPPC2L, TRAPPC3, TRAPPC5, TRAPPC6A, TRAPPC8, TRAPPC9, TRBJ2-5, TRBJ2-6, TRBJ2-7, TRCR1, TRDMT1, TRERF1, TREX1, TREX2,
TRHDE, TRIAP1, TRIB1, TRIB2, TRIB3, TRIM11, TRIM13, TRIM14, TRIM17, TRIM2, TRIM24, TRIM25, TRIM26, TRIM27, TRIM28, TRIM3, TRIM32, TRIM35, TRIM36, TRIM37, TRIM39, TRIM4, TRIM41, TRIM44, TRIM45,
TRIM46, TRIM47, TRIM52, TRIM56, TRIM59, TRIM59-IFT80, TRIM62, TRIM65, TRIM67, TRIM68, TRIM7, TRIM71, TRIM8, TRIM9, TRIO, TRIOBP, TRIP10, TRIP11, TRIP12, TRIP13, TRIP4, TRIP6, TRIQK, TRIR, TRIT1,
TRMO, TRMT1, TRMT10B, TRMT10C, TRMT112, TRMT13, TRMT1L, TRMT2A, TRMT2B, TRMT44, TRMT6, TRMT61A, TRMT61B, TRMT9B, TRMU, TRNAU1AP, TRNP1, TRNT1, TROAP, TRPA1, TRPC1, TRPC3, TRPC4AP, TRPC6, TRPM3,
TRPM4, TRPM6, TRPM7, TRPS1, TRPT1, TRPV3, TRPV4, TRUB1, TRUB2, TSACC, TSC1, TSC2, TSC22D1, TSC22D1-AS1, TSC22D2, TSC22D3, TSC22D4, TSEN15, TSEN2, TSEN34, TSEN54, TSG101, TSGA10, TSHR, TSHZ2,
TSHZ3, TSKU, TSKU-AS1, TSLIG1, TSLIG2, TSLIG3C, TSN, TSNARE1, TSNAX, TSNAX-DISC1, TSNAX-DT, TSNAXIP1, TSPAN1, TSPAN10, TSPAN11, TSPAN12, TSPAN14, TSPAN15, TSPAN17, TSPAN2, TSPAN3, TSPAN31, TSPAN33, TSPAN4, TSPAN5,
TSPAN7, TSPAN9, TSPEAR, TSPEAR-AS1, TSPO, TSPOAP1, TSPOAP1-AS1, TSPYL2, TSPYL4, TSR1, TSR2, TSR3, TSSC4, TSSK3, TSSK6, TST, TSTD1, TSTD2, TSTD3, TTBK1, TTBK2, TTC12, TTC12-DT, TTC13, TTC14,
TTC14-DT, TTC16, TTC17, TTC19, TTC21A, TTC21B, TTC22, TTC23, TTC23L, TTC23L-AS1, TTC28, TTC28-AS1, TTC3, TTC31, TTC33, TTC34, TTC36-AS1, TTC38, TTC39A, TTC39B, TTC39C-AS1, TTC4, TTC41P, TTC6, TTC7A,
TTC7B, TTC8, TTC9, TTC9-DT, TTC9B, TTC9C, TTF2, TTI1, TTI2, TTK, TTL, TTLL1, TTLL10, TTLL11, TTLL12, TTLL13, TTLL3, TTLL4, TTLL5, TTLL6, TTLL7, TTLL9, TTPA, TTPAL, TTYH1,
TTYH2, TTYH3, TUB, TUBA1A, TUBA1B, TUBA1C, TUBA3FP, TUBA4A, TUBB, TUBB2A, TUBB2B, TUBB3, TUBB4A, TUBB4B, TUBB6, TUBD1, TUBE1, TUBG1, TUBG2, TUBGCP2, TUBGCP3, TUBGCP4, TUBGCP6, TUFM, TULP1,
TULP3, TULP4, TUSC2, TUSC3, TUT4, TUT7, TVP23B, TVP23C, TVP23C-CDRT4, TWF1, TWF2, TWF2-DT, TWIST1, TWIST2, TWNK, TWSG1, TWSG1-DT, TXLNA, TXLNG, TXN, TXN2, TXNDC11, TXNDC12, TXNDC15, TXNDC16,
TXNDC17, TXNDC5, TXNDC9, TXNL1, TXNL4A, TXNRD1, TXNRD2, TXNRD3, TYK2, TYMP, TYMS, TYRO3, TYW5, TZMP1, U2AF1, U2SURP, U47924.2, UACA, UAP1, UAP1L1, UBA1, UBA2, UBA5, UBA52, UBA6,
UBA6-DT, UBAC1, UBAC2, UBALD1, UBALD2, UBAP1, UBAP2, UBAP2L, UBB, UBC, UBE2A, UBE2B, UBE2C, UBE2D2, UBE2D3, UBE2D4, UBE2E1, UBE2E2, UBE2E2-DT, UBE2E3, UBE2F, UBE2F-SCLY, UBE2G1, UBE2G2, UBE2H,
UBE2I, UBE2J1, UBE2J2, UBE2K, UBE2L3, UBE2L5, UBE2L6, UBE2N, UBE2Q1, UBE2Q2, UBE2Q2P1, UBE2Q2P13, UBE2Q2P6, UBE2R2, UBE2S, UBE2V2, UBE2W, UBE2Z, UBE3A, UBE3B, UBE3C, UBE3D, UBE4B, UBFD1, UBIAD1,
UBL3, UBL4A, UBL5, UBL7, UBL7-DT, UBN2, UBOX5, UBP1, UBQLN1, UBQLN1-AS1, UBQLN2, UBQLN4, UBR2, UBR3, UBR4, UBTD1, UBTF, UBXN1, UBXN2A, UBXN2B, UBXN4, UBXN7, UCHL1-DT, UCHL3, UCHL5,
UCK1, UCKL1, UCKL1-AS1, UCP1, UCP2, UEVLD, UFD1, UFD1-AS1, UFL1, UFSP1, UFSP2, UGCG, UGDH, UGDH-AS1, UGGT1, UGGT2, UGP2, UGT8, UHMK1, UHRF1, UHRF2, UICLM, UIMC1, ULBP1, ULBP2,
ULBP3, ULK1, ULK3, UMPS, UNC119, UNC119B, UNC13A, UNC13B, UNC45A, UNC50, UNC5A, UNC5B, UNC5C, UNC5D, UNC79, UNC80, UNC93B1, UNCX, UNG, UNK, UNKL, UNKL-AS1, UPF1, UPF2, UPF3A,
UPK3A, UPP1, UPP2, UQCC2, UQCC4, UQCC5, UQCC6, UQCR11, UQCRC1, UQCRC2, UQCRFS1-DT, UQCRH, URAHP, URB1, URB2, URGCP, URGCP-MRPS24, URI1, UROD, UROS, USB1, USE1, USF1, USF2, USH1C,
USH1G, USO1, USP1, USP10, USP11, USP12, USP13, USP14, USP15, USP19, USP2, USP2-AS1, USP20, USP21, USP22, USP24, USP25, USP27X, USP27X-DT, USP28, USP3, USP3-AS1, USP30, USP31, USP32,
USP33, USP34, USP34-DT, USP35, USP36, USP37, USP38, USP38-DT, USP39, USP4, USP40, USP42, USP43, USP44, USP45, USP46, USP46-DT, USP47, USP48, USP49, USP5, USP53, USP54, USP6, USP7,
USP9X, USPL1, UTP18, UTP4, UTRN, UTS2B, UVSSA, UXS1, UXT-AS1, VAC14, VAMP1, VAMP2, VAMP3, VAMP4, VAMP7, VAMP8, VANGL1, VANGL2, VAPA, VAPB, VARS1, VARS2, VASH1, VASH2, VASN,
VASP, VAT1, VAV1, VAV2, VAV3, VAX1, VAX2, VCF1, VCF2, VCL, VCP, VCPKMT, VDAC1, VDAC2, VDAC3, VDR, VEGFA, VEGFB, VEGFC, VENTX, VEPH1, VEZF1, VEZT, VGF, VGLL2,
VGLL3, VGLL4, VHL, VILL, VIM, VIM-AS1, VIPAS39, VIPR1, VIRMA, VIRMA-DT, VKORC1, VKORC1L1, VLDLR, VLDLR-AS1, VMA12, VMA21, VMA22, VMAC, VMP1, VN1R28P, VOPP1, VPS11, VPS13B, VPS13B-DT, VPS13D,
VPS16, VPS18, VPS26A, VPS26B, VPS26C, VPS28, VPS29, VPS33A, VPS35, VPS35L, VPS36, VPS37A, VPS37B, VPS37C, VPS37D, VPS41, VPS45, VPS4A, VPS4B, VPS51, VPS53, VPS54, VPS8, VPS9D1, VPS9D1-AS1,
VRK1, VRK2, VRK3, VRTN, VSIG10, VSIG10L, VSIG2, VSIR, VSNL1, VSTM2A, VSTM5, VTI1A, VTI1B, VTN, VWA1, VWA3B, VWA5B2, VWA8, VWA8-AS1, VWCE, VWDE, WAC, WAPL, WAPL-DT, WARS1,
WAS, WASF1, WASF2, WASF3, WASH3P, WASHC2A, WASHC2C, WASHC2FP, WASHC4, WASHC5, WASL, WASL-DT, WBP1, WBP2, WBP4, WDCP, WDFY1, WDFY3, WDFY3-AS2, WDHD1, WDR1, WDR11, WDR11-DT, WDR12, WDR13,
WDR17, WDR18, WDR20, WDR24, WDR25, WDR26, WDR27, WDR3, WDR31, WDR33, WDR35, WDR35-DT, WDR37, WDR38, WDR4, WDR41, WDR43, WDR45, WDR45B, WDR47, WDR48, WDR5, WDR53, WDR54, WDR55,
WDR59, WDR6, WDR62, WDR70, WDR73, WDR74, WDR76, WDR77, WDR81, WDR82, WDR83, WDR83OS, WDR86, WDR86-AS1, WDR87, WDR90, WDR91, WDR97, WDSUB1, WDTC1, WEE1, WFDC2, WFDC3, WFS1, WHR1,
WHRN, WHSC1L2P, WIF1, WIPF2, WIPF3, WIPI1, WIPI2, WIZ, WLS, WNK1, WNK2, WNK3, WNT1, WNT10A, WNT11, WNT2, WNT3A, WNT4, WNT5A, WNT5A-AS1, WNT5B, WNT6, WNT7A, WNT7B, WNT9A,
WNT9B, WRAP53, WRAP73, WRN, WRNIP1, WSB1, WSB2, WSCD1, WSCD2, WT1-AS, WTAP, WTIP, WWC1, WWC2, WWC2-AS2, WWC3, WWOX, WWP1, WWP2, WWTR1, WWTR1-AS1, XBP1, XIAP, XK, XKR4,
XKR5, XKR6, XKR8, XKR9, XNDC1N, XPC, XPNPEP1, XPNPEP3, XPO1, XPO4, XPO5, XPO6, XPO7, XPOT, XPOTP1, XPR1, XRCC1, XRCC2, XRCC3, XRCC6, XRN1, XRN2, XRRA1, XTBD1, XXYLT1,
YAE1, YAE1-DT, YAF2, YAP1, YAP1-DT, YAP1P1, YARS1, YBEY, YBX1, YBX2, YBX3, YDJC, YEATS2, YEATS4, YES1, YIF1A, YIF1B, YIPF1, YIPF2, YIPF3, YIPF4, YIPF6, YIPF7, YJEFN3, YJU2B,
YKT6, YLPM1, YME1L1, YOD1, YPEL1, YPEL2, YPEL3, YPEL3-DT, YPEL4, YPEL5, YRDC, YTHDC1, YTHDC2, YTHDF1, YTHDF2, YTHDF3, YWHAB, YWHAE, YWHAG, YWHAH, YWHAQ, YWHAZ, YY1, YY1AP1, Y_RNA,
Z69720.1, Z82214.1, Z82244.2, Z93241.1, Z93930.2, Z95114.4, Z96074.1, Z97653.1, Z98752.4, Z98884.1, Z99572.1, Z99943.1, ZACN, ZAP70, ZAR1L, ZBBX, ZBED1, ZBED11, ZBED3, ZBED3-AS1, ZBED4, ZBED5, ZBED5-AS1, ZBED6, ZBED8L,
ZBTB1, ZBTB10, ZBTB11-AS1, ZBTB12, ZBTB14, ZBTB16, ZBTB17, ZBTB18, ZBTB2, ZBTB20, ZBTB20-AS1, ZBTB21, ZBTB22, ZBTB24, ZBTB25, ZBTB26, ZBTB3, ZBTB32, ZBTB34, ZBTB35, ZBTB37, ZBTB38, ZBTB39, ZBTB4, ZBTB40,
ZBTB41, ZBTB42, ZBTB44, ZBTB44-DT, ZBTB45, ZBTB46, ZBTB48, ZBTB49, ZBTB5, ZBTB7A, ZBTB7B, ZBTB7C, ZBTB8A, ZBTB8B, ZBTB9, ZC2HC1A, ZC2HC1C, ZC3H10, ZC3H12A, ZC3H12C, ZC3H12D, ZC3H14, ZC3H15, ZC3H18, ZC3H3,
ZC3H4, ZC3H6, ZC3H7A, ZC3H7B, ZC3H8, ZC3HAV1, ZC3HAV1L, ZC4H2, ZCCHC10, ZCCHC12, ZCCHC14, ZCCHC17, ZCCHC18, ZCCHC2, ZCCHC24, ZCCHC4, ZCCHC7, ZCCHC8, ZCRB1, ZCWPW1, ZCWPW2, ZDHHC1, ZDHHC12, ZDHHC13, ZDHHC14,
ZDHHC15, ZDHHC16, ZDHHC17, ZDHHC18, ZDHHC2, ZDHHC20, ZDHHC21, ZDHHC22, ZDHHC23, ZDHHC24, ZDHHC3, ZDHHC4, ZDHHC5, ZDHHC6, ZDHHC7, ZDHHC8, ZDHHC8BP, ZDHHC9, ZEB1, ZEB1-AS1, ZEB2, ZEB2-AS1, ZER1, ZFAND1, ZFAND2A,
ZFAND2A-DT, ZFAND2B, ZFAND3, ZFAND3-DT, ZFAND4, ZFAND5, ZFAND6, ZFAS1, ZFAT, ZFC3H1, ZFHX2, ZFHX3, ZFHX4, ZFP1, ZFP14, ZFP2, ZFP28, ZFP28-DT, ZFP30, ZFP36, ZFP36L1, ZFP36L2, ZFP37, ZFP41, ZFP62,
ZFP64, ZFP69, ZFP69B, ZFP90, ZFP91, ZFPL1, ZFPM1, ZFPM2, ZFR, ZFR2, ZFTA, ZFTRAF1, ZFX, ZFX-AS1, ZFYVE16, ZFYVE19, ZFYVE21, ZFYVE27, ZFYVE28, ZFYVE9, ZGPAT, ZHX1, ZHX1-C8orf76, ZHX2, ZHX3,
ZIC1, ZIC2, ZIC3, ZIC5, ZKSCAN1, ZKSCAN2, ZKSCAN2-DT, ZKSCAN5, ZKSCAN7, ZKSCAN8, ZMAT1, ZMAT3, ZMIZ1, ZMIZ1-AS1, ZMIZ2, ZMYM2, ZMYM3, ZMYM4, ZMYM5, ZMYM6, ZMYND10, ZMYND11, ZMYND12, ZMYND15, ZMYND19,
ZMYND8, ZNF10, ZNF106, ZNF114, ZNF12, ZNF133, ZNF140, ZNF142, ZNF143, ZNF143-AS1, ZNF146, ZNF148, ZNF16, ZNF160, ZNF174, ZNF18, ZNF181, ZNF184, ZNF185, ZNF2, ZNF200, ZNF202, ZNF211, ZNF212, ZNF213,
ZNF213-AS1, ZNF217, ZNF219, ZNF22-AS1, ZNF23, ZNF232, ZNF232-AS1, ZNF234, ZNF236, ZNF236-DT, ZNF24, ZNF248, ZNF25-DT, ZNF250, ZNF251, ZNF252P, ZNF252P-AS1, ZNF26, ZNF260, ZNF263, ZNF264, ZNF266, ZNF267, ZNF271P, ZNF274,
ZNF276, ZNF277, ZNF280B, ZNF280D, ZNF281, ZNF282, ZNF292, ZNF3, ZNF30, ZNF302, ZNF316, ZNF318, ZNF319, ZNF32, ZNF322, ZNF324, ZNF324B, ZNF329, ZNF333, ZNF335, ZNF337-AS1, ZNF34, ZNF341-AS1, ZNF343, ZNF346,
ZNF354B, ZNF354C, ZNF358, ZNF362, ZNF365, ZNF367, ZNF382, ZNF384, ZNF385A, ZNF385B, ZNF385C, ZNF385D, ZNF391, ZNF395, ZNF397, ZNF398, ZNF407-AS1, ZNF408, ZNF41, ZNF410, ZNF414, ZNF419, ZNF420, ZNF423, ZNF425,
ZNF428, ZNF432, ZNF433-AS1, ZNF436, ZNF436-AS1, ZNF438, ZNF445, ZNF446, ZNF449, ZNF451, ZNF460, ZNF460-AS1, ZNF462, ZNF467, ZNF470, ZNF470-DT, ZNF471, ZNF473, ZNF48, ZNF480, ZNF483, ZNF485, ZNF487, ZNF488, ZNF490,
ZNF496, ZNF497, ZNF500, ZNF501, ZNF503, ZNF503-AS2, ZNF507, ZNF511, ZNF511-PRAP1, ZNF512B, ZNF513, ZNF514, ZNF516, ZNF516-AS1, ZNF516-DT, ZNF517, ZNF518A, ZNF518B, ZNF521, ZNF524, ZNF526, ZNF527, ZNF529, ZNF529-AS1, ZNF532,
ZNF536, ZNF541, ZNF543, ZNF544, ZNF546, ZNF550, ZNF551, ZNF554, ZNF555, ZNF557, ZNF559, ZNF559-ZNF177, ZNF563, ZNF565, ZNF567, ZNF568, ZNF569, ZNF57, ZNF570, ZNF574, ZNF575, ZNF579, ZNF580, ZNF581, ZNF582,
ZNF582-DT, ZNF583, ZNF584, ZNF589, ZNF592, ZNF593, ZNF594, ZNF594-DT, ZNF596, ZNF598, ZNF599, ZNF605, ZNF606, ZNF606-AS1, ZNF607, ZNF609, ZNF616, ZNF618, ZNF621, ZNF622, ZNF623, ZNF628, ZNF629, ZNF638, ZNF639,
ZNF641, ZNF644, ZNF646, ZNF652, ZNF652-AS1, ZNF653, ZNF654, ZNF655, ZNF658, ZNF664, ZNF668, ZNF672, ZNF687, ZNF687-AS1, ZNF688, ZNF689, ZNF691, ZNF691-DT, ZNF692, ZNF692-DT, ZNF696, ZNF697, ZNF699, ZNF7, ZNF70,
ZNF703, ZNF704, ZNF71, ZNF710, ZNF711, ZNF713, ZNF717, ZNF721, ZNF74, ZNF740, ZNF746, ZNF747, ZNF747-DT, ZNF75A, ZNF75D, ZNF76, ZNF761, ZNF764, ZNF765, ZNF766, ZNF767P, ZNF768, ZNF77, ZNF770, ZNF771,
ZNF773, ZNF774, ZNF775, ZNF778, ZNF778-DT, ZNF782, ZNF783, ZNF784, ZNF785, ZNF786, ZNF789, ZNF79, ZNF790-AS1, ZNF792, ZNF799, ZNF8, ZNF8-DT, ZNF8-ERVK3-1, ZNF800, ZNF804A, ZNF804B, ZNF805, ZNF816, ZNF816-ZNF321P, ZNF821,
ZNF827, ZNF829, ZNF83, ZNF839, ZNF84, ZNF84-DT, ZNF841, ZNF852, ZNF853, ZNF860, ZNF875, ZNF879, ZNF890P, ZNF891, ZNF892, ZNFX1, ZNHIT1, ZNHIT3, ZNHIT6, ZNRD2, ZNRF1, ZNRF2, ZNRF3, ZPBP, ZPBP2,
ZPLD1, ZPLD2P, ZPR1, ZRANB2, ZRANB2-DT, ZRANB3, ZSCAN10, ZSCAN12, ZSCAN18, ZSCAN2, ZSCAN20, ZSCAN21, ZSCAN25, ZSCAN29, ZSCAN30, ZSCAN32, ZSCAN5A, ZSCAN5A-AS1, ZSCAN9, ZSWIM2, ZSWIM4, ZSWIM6, ZSWIM7, ZSWIM8, ZSWIM9,
ZW10, ZWILCH, ZWINT, ZXDC, ZYG11B, ZYX, ZZEF1, ZZZ3

Factor: NCAPH2 (non-SMC condensin II complex subunit H2)
